Organism: Homo sapiens
Source: Enrichr library Orphanet Augmented 2021
Set type: genes associated with a disease
Resource: http://www.orphadata.org/

Genes (101):
ABCE1, ACTL6A, AFG3L2, AHCY, ALDH18A1, API5, ATP5F1B, C1QBP, CANX, CAPRIN1, CCDC47, CCT3, CCT4, CCT5, CCT6A, CCT7, CCT8, CDC23, COPB1, CPSF3, CSE1L, DARS2, DDX1, DESI2, DHX9,
DLAT, DLD, EIF2S1, EIF3B, EPRS1, FAF2, FH, GANAB, GART, GEMIN5, GFM2, GLO1, HEATR1, HIBADH, HSP90AB1, HSP90B1, HSPA9, HSPD1, IARS1, IARS2, ICMT, ILF2, IMMT, IMPDH2, INTS14,
IPO5, IPO7, LARS1, LRPPRC, LRRC42, METAP1, MIPEP, MLEC, MRPL19, MRPS27, MRPS35, MTFR1, MTIF2, MTX2, NARS1, NDC1, NPM1, NSUN2, NUDCD1, NUP133, NUP205, PAIP1, PDIA6, POFUT1, POLR2B,
PPIL1, PRDX3, PRDX4, PRMT5, PSMD1, PSMD14, RARS1, RPN2, RRM1, SERBP1, SSRP1, STT3A, STT3B, TBCE, TMED2, TOMM20, TOMM70, TRUB1, TSLIG3A, TSR1, UBE3C, VDAC1, XPOT, XRCC6, ZNF146,
ZW10

Gene set: Cataract-growth hormone deficiency-sensory neuropathy-sensorineural hearing loss-skeletal dysplasia syndrome ORPHA:436174
